Organism: Homo sapiens
Source: DSigDB
Evidence: ChEMBL activity

Targets (1):
- CYP3A4 (cytochrome P450 family 3 subfamily A member 4): Potency 5011.9 nM

Compound: 4,4'-METHYLENEBIS(2-CHLOROANILINE)
